GO term: dTTP diphosphatase activity
Species: Escherichia coli K-12
Database: Gene Ontology annotations
Description: Catalysis of the reaction: dTTP + H2O = dTMP + H+ + diphosphate.
Identifier: GO:0036218
Synonyms: dTTP pyrophosphatase activity
Parent terms: is a nucleoside triphosphate diphosphatase activity
Aspect: molecular function
Evidence codes: EXP inferred from experiment; IDA direct assay; IEA electronic annotation

Genes annotated directly (2):
- nudI (pyrimidine deoxynucleotide diphosphatase NudI): enables, IDA PMID:16766526; IEA
- yhdE (nucleoside triphosphate pyrophosphatase YhdE): enables, IDA PMID:24210219; EXP PMID:25658941; EXP PMID:28811554; IEA
